# PRKCZ (protein kinase C zeta)

Organism: Homo sapiens
Source: KEA3, HIPPIE library
Content: binding partners from HIPPIE

Interacting proteins (225):
ABL1, ADAP1, ADCY5, AFAP1, AGER, AJUBA, AKT1, AKT2, AKT3, ANXA2, API5, APPL1, BAG2, BAX, BCL10, BLVRA, BTK, C1QBP, C6orf58, CASP3, CASP6, CASP7, CASP8, CASP9, CAVIN1,
CAVIN2, CCT2, CCT5, CCT6A, CD44, CDC37, CDC42, CDC42BPB, CFL1, CHAT, CHCHD2, CKAP4, CLTC, COPB1, DAPK3, DDX3X, DENND5A, DNAJC13, DUS1L, DYNLL1, ECT2, EEF1A1, EEF1G, EGFR, EIF3B,
EIF3E, EIF3H, EIF3L, EIF4A1, EIF5A, ESR1, F11R, FADD, FEZ1, FEZ2, FLNA, FLNC, FRS2, FYN, GABARAP, GAPDH, GLRX3, GRB14, GRM5, GRWD1, GSK3A, GSK3B, GSN, H1-1, H1-5,
HABP4, HNRNPL, HSP90AA1, HSP90AB1, HSPA5, HSPA9, HSPB1, IKBKB, IL4R, IMMT, IRAK1, IRS1, IRS4, JAK1, KCTD17, KCTD2, KCTD5, KEAP1, KIF11, KRT10, LCK, LLGL2, LRRK2, MAP1B, MAP2K1,
MAP2K5, MAPK1, MAPK3, MAPK7, MAPK9, MARCKS, MBP, MRPL1, MRPL12, MRPL19, MRPL37, MRPL38, MRPL39, MRPL48, MRPL49, MRPL50, MRPL52, MRPL53, MRPL54, MRPL55, MSH2, MSH6, MYCBP, NAP1L1, NCF1,
NCOA3, NFATC1, NFATC2, NFKB1, NFKBIA, NGFR, NIPSNAP1, NIPSNAP2, NMT2, NPM1, NPM3, NSRP1, NT5C3A, NUCLEOLIN, NUMB, PAK1, PARD3, PARD6A, PARD6B, PARD6G, PAWR, PDK1, PDLIM7, PDPK1, PEBP1,
PIAS4, PIK3CB, PPIA, PPIL4, PPP1CC, PPP1R14A, PPP2CA, PPP2CB, PPP2R1A, PPP2R1B, PPP2R2B, PPP3CA, PRDX1, PRDX4, PRG2, PRKCA, PRKCD, PRKCI, PRKCQ, PRKCZ, PRPSAP2, PSMC5, PSMD1, PTPN14, RAF1,
RALGDS, RELA, RHOA, RHOQ, RICTOR, RIPK1, RIPK2, RNF146, ROCK2, RPLP1, RPS12, RPS6KB1, SINHCAF, SLC25A3, SLC25A5, SLC39A1, SNRPD1, SNRPD2, SP1, SQSTM1, SRC, SREBF1, STAT6, STK38, STUB1,
TAB1, TIAM1, TLR4, TLR9, TPR, TRAF6, TRIM21, TRIM41, TRIP10, TUBA1C, TUBA4A, TUBB3, TUBB4A, TUBB6, UTP14A, VHL, VMA22, WDR26, WWC1, YWHAB, YWHAG, YWHAH, YWHAQ, YWHAZ, ZNF71
